GO term: synaptic transmission, glycinergic
Species: Xenopus tropicalis
Database: Gene Ontology annotations
Description: The vesicular release of glycine from a presynapse, across a chemical synapse, the subsequent activation of glycine receptors at the postsynapse of a target cell (neuron, muscle, or secretory cell) and the effects of this activation on the postsynaptic membrane potential and ionic composition of the postsynaptic cytosol. This process encompasses both spontaneous and evoked release of neurotransmitter and all parts of synaptic vesicle exocytosis. Evoked transmission starts with the arrival of an action potential at the presynapse.
Identifier: GO:0060012
Synonyms: glycinergic synaptic transmission
Parent terms: is a chemical synaptic transmission
Aspect: biological process
Evidence codes: IBA biological aspect of ancestor

Genes annotated directly (2):
- glrb (glycine receptor beta): involved in, IBA
- slc6a5 (solute carrier family 6 member 5): involved in, IBA
